Organism: Mus musculus
Source: MSigDB 2026.2.Mm, GO biological process

Members (59):
- Bcl2 (B cell leukemia/lymphoma 2)
- Cited1 (Cbp/p300-interacting transactivator with Glu/Asp-rich carboxy-terminal domain 1)
- Akr1c19 (aldo-keto reductase family 1, member C19)
- Akr1c6 (aldo-keto reductase family 1, member C6)
- Abcc2 (ATP-binding cassette, sub-family C member 2)
- Atp7a (ATPase, copper transporting, alpha polypeptide)
- Abcg2 (ATP binding cassette subfamily G member 2 (Junior blood group))
- Cyp2w1 (cytochrome P450, family 2, subfamily w, polypeptide 1)
- Akr7a5 (aldo-keto reductase family 7, member A5)
- Mc1r (melanocortin 1 receptor)
- Ugt1a7c (UDP glucuronosyltransferase 1 family, polypeptide A7C)
- Ugt1a8 (UDP glucuronosyltransferase 1 family, polypeptide A8)
- Cyp1a2 (cytochrome P450, family 1, subfamily a, polypeptide 2)
- Akr1c21 (aldo-keto reductase family 1, member C21)
- Cyp1a1 (cytochrome P450, family 1, subfamily a, polypeptide 1)
- Pomc (pro-opiomelanocortin-alpha)
- Fmo2 (flavin containing monooxygenase 2)
- Nfe2l2 (nuclear factor, erythroid derived 2, like 2)
- Pmel (premelanosome protein)
- Slc7a11 (solute carrier family 7 (cationic amino acid transporter, y+ system), member 11)
- Cyp2a4 (cytochrome P450, family 2, subfamily a, polypeptide 4)
- Prkce (protein kinase C, epsilon)
- Tyrp1 (tyrosinase-related protein 1)
- Akr1a1 (aldo-keto reductase family 1, member A1)
- Cdh3 (cadherin 3)
- Acmsd (amino carboxymuconate semialdehyde decarboxylase)
- Vhl (von Hippel-Lindau tumor suppressor)
- Bdh2 (3-hydroxybutyrate dehydrogenase, type 2)
- Arl1 (ADP-ribosylation factor-like 1)
- Akr1c13 (aldo-keto reductase family 1, member C13)
- Wnt5a (WNT family member 5A)
- Slc24a5 (solute carrier family 24, member 5)
- Cyp2a5 (cytochrome P450, family 2, subfamily a, polypeptide 5)
- As3mt (arsenite methyltransferase)
- Dct (dopachrome tautomerase)
- Pon3 (paraoxonase 3)
- Rab38 (RAB38, member RAS oncogene family)
- N6amt1
- Appl1 (adaptor protein, phosphotyrosine interaction, PH domain and leucine zipper containing 1)
- Gipc1 (GIPC PDZ domain containing family, member 1)
- Slc45a2 (solute carrier family 45, member 2)
- Cyp2a12 (cytochrome P450, family 2, subfamily a, polypeptide 12)
- Cbr4 (carbonyl reductase 4)
- Oca2 (oculocutaneous albinism II)
- Gsta3 (glutathione S-transferase, alpha 3)
- Mfsd12 (major facilitator superfamily domain containing 12)
- Zeb2 (zinc finger E-box binding homeobox 2)
- Opn3 (opsin 3)
- Rapgef2 (Rap guanine nucleotide exchange factor (GEF) 2)
- Akr1c18 (aldo-keto reductase family 1, member C18)
- Pam (peptidylglycine alpha-amidating monooxygenase)
- Tyr (tyrosinase)
- Akr1b1 (aldo-keto reductase family 1 member B)
- Ctns (cystinosis, nephropathic)
- Cyp1b1 (cytochrome P450, family 1, subfamily b, polypeptide 1)
- Trpc1 (transient receptor potential cation channel, subfamily C, member 1)
- Myo5a (myosin VA)
- Fmo1 (flavin containing monooxygenase 1)
- a (nonagouti)

Gene set: GOBP_SECONDARY_METABOLIC_PROCESS
secondary metabolic process
Exact source: GO:0019748
